Organism: Caenorhabditis elegans
Source: WormBase anatomy annotations
Further genes annotated only to more specific terms: 372

Genes expressed here: enriched, WBPaper00061651 (82):
ace-3 AH9.6 C01G5.25 C05G5.5 C06E7.2 C17E4.10 C30A5.16 C34B4.3 C37A5.11 C50D2.6 C50F4.6 C53C7.5 cab-1 ceh-31 cfi-1 cho-1 cle-1 cpna-5 cpx-1 daf-37 dbn-1 dmsr-6 dop-5 drn-1 egl-21
F43C9.2 F44E5.4 F44E5.5 F46H5.3 F47G3.4 fat-1 flp-15 flp-32 gbb-2 glb-20 glr-5 gpc-2 H35N09.1 hil-7 his-41 hot-9 K07F5.8 lgc-38 lgc-58 lim-9 lin-25 linc-25 lrch-1 lst-5 M03F8.6
M7.12 M7.8 nhr-1 nlp-11 nlp-35 nlp-48 nlp-9 npr-15 npr-6 nssp-39 pck-1 pghm-1 R13H4.5 ric-4 sbt-1 sox-2 srsy-2 T10B5.4 T28B8.1 tpan-1 twk-29 twk-43 ugt-50 unc-54 unc-86
vab-3 W05H12.1 Y50D4B.1 Y53F4B.45 ZK1320.13 ZK757.2 zyx-1

Structure: URA
Neuron class of four ring motoneuron, non-ciliated endings in head, associated with OLQ in embryo.
Identifier: WBbt:0005225
Parent terms: is a nerve ring neuron; is a head motor neuron
Child terms with annotated genes: URAVR (232); URAVL (232); URADR (242); URADL (417)
